Organism: Homo sapiens
Source: Alliance of Genome Resources disease annotations
Evidence codes: IEA electronic annotation

Associated genes (1):
- CDAN1 (codanin 1): implicated via orthology, IEA based on cdan1 (Dre)

Further genes annotated to more specific terms (1):
CDIN1

Disease: congenital dyserythropoietic anemia type I
A congenital dyserythropoietic anemia characterized by autosomal recessive inheritance of macrocytic anemia, ineffective erythropoiesis, and secondary hemochromatosis.
Identifier: DOID:0111396
Synonyms: CDA1; CDA I; CDA type 1; CDA type I; Congenital dyserythropoietic anaemia type 1; congenital dyserythropoietic anaemia type I
Parent terms: is a congenital dyserythropoietic anemia
Child terms with annotated genes: congenital dyserythropoietic anemia type Ib (1); congenital dyserythropoietic anemia type Ia (1)
